# Focal-onset seizure

Organism: Homo sapiens
Source: Human Phenotype Ontology gene annotations

A focal-onset seizure is a type of seizure originating within networks limited to one hemisphere. They may be discretely localized or more widely distributed, and may originate in subcortical structures.

Genes with this phenotype in their diseases (232):
- ACBD6: neurodevelopmental disorder with progressive movement abnormalities (OMIM:620785, 3/37)
- ACO2: infantile cerebellar-retinal degeneration (OMIM:614559, 4/8)
- ADA2 (adenosine deaminase 2): Sneddon syndrome (ORPHA:820, frequent)
- ADGRG1: Bilateral perisylvian polymicrogyria (ORPHA:98889, frequent)
- ADGRV1: Genetic epilepsy with febrile seizure plus (ORPHA:36387, very rare)
- ADRA2B: Familial adult myoclonic epilepsy (ORPHA:86814, frequent)
- AFF3: KINSSHIP syndrome (OMIM:619297, 2/18)
- AFG2B: neurodevelopmental disorder with hearing loss and spasticity (OMIM:619616, 4/25)
- AHDC1: AHDC1-related intellectual disability - obstructive sleep apnea - mild dysmorphism syndrome (OMIM:615829, 1/4)
- AKT1: Meningioma (ORPHA:2495, frequent)
- ALDH7A1: Pyridoxine-dependent-developmental and epileptic encephalopathy (ORPHA:3006, frequent)
- AMACR (alpha-methylacyl-CoA racemase): alpha-methylacyl-CoA racemase deficiency (OMIM:614307, 1/1)
- AP2M1: Epilepsy with myoclonic-atonic seizures (ORPHA:1942, very rare)
- AP4S1: hereditary spastic paraplegia 52 (OMIM:614067, occasional)
- ARF1: Periventricular nodular heterotopia (ORPHA:98892, frequent)
- ARFGEF2: Periventricular nodular heterotopia (ORPHA:98892, frequent)
- ARX: Early infantile developmental and epileptic encephalopathy (ORPHA:1934, occasional); developmental and epileptic encephalopathy, 1 (OMIM:308350, 2/2)
- ATP1A2: developmental and epileptic encephalopathy 98 (OMIM:619605, 4/6)
- ATP1A3: developmental and epileptic encephalopathy 99 (OMIM:619606, 7/16)
- ATP5PO: mitochondrial complex V (ATP synthase) deficiency, nuclear type 7 (OMIM:620359, 1/1)
- ATP6V0C: epilepsy, early-onset, 3, with or without developmental delay (OMIM:620465, 4/4)
- ATP6V1A: developmental and epileptic encephalopathy 93 (OMIM:618012, 2/4)
- BAIAP2 (BAR/IMD domain containing adaptor protein 2): developmental and epileptic encephalopathy 120 (OMIM:621468, 2/2)
- BAP1: Meningioma (ORPHA:2495, frequent)
- BCKDK (branched chain keto acid dehydrogenase kinase): branched-chain keto acid dehydrogenase kinase deficiency (OMIM:614923, 1/21)
- BORCS8: neurodegeneration, infantile-onset, with optic atrophy and brain abnormalities (OMIM:620987, 1/1)
- BRAT1 (BRCA1 associated ATM activator 1): neonatal-onset encephalopathy with rigidity and seizures (OMIM:614498, 4/4)
- CACNA1A: Lennox-Gastaut syndrome (ORPHA:2382, occasional)
- CACNA1C: neurodevelopmental disorder with hypotonia, language delay, and skeletal defects with or without seizures (OMIM:620029, 1/1)
- CACNA1E: Early infantile developmental and epileptic encephalopathy (ORPHA:1934, occasional)
- CAPRIN1: neurodevelopmental disorder with language impairment, autism, and attention deficit-hyperactivity disorder (OMIM:620782, 1/12)
- CASK: Early infantile developmental and epileptic encephalopathy (ORPHA:1934, occasional)
- CDC40: pontocerebellar hypoplasia, type 15 (OMIM:619302, 2/9)
- CDKL5: Early infantile developmental and epileptic encephalopathy (ORPHA:1934, occasional); CDKL5-deficiency disorder (ORPHA:505652, frequent)
- CHD2: Lennox-Gastaut syndrome (ORPHA:2382, occasional); Epilepsy with myoclonic-atonic seizures (ORPHA:1942, very rare)
- CHRNA4: autosomal dominant nocturnal frontal lobe epilepsy 1 (OMIM:600513)
- CLCN3: neurodevelopmental disorder with seizures and brain abnormalities (OMIM:619517, 1/2)
- CLCNKB: Gitelman syndrome (ORPHA:358, very rare)
- CLN6: ceroid lipofuscinosis, neuronal, 6B (Kufs type) (OMIM:204300, 2/14)
- CNKSR2 (connector enhancer of kinase suppressor of Ras 2): intellectual developmental disorder, X-linked, syndromic, Houge type (OMIM:301008, 2/2)
- CNTN2: Familial adult myoclonic epilepsy (ORPHA:86814, frequent)
- CNTNAP2: cortical dysplasia-focal epilepsy syndrome (OMIM:610042, 9/9); CNTNAP2-related developmental and epileptic encephalopathy (ORPHA:163681, very frequent)
- COL4A1: brain small vessel disease 1 with or without ocular anomalies (OMIM:175780, 1/10)
- COL4A2: autosomal recessive brain small vessel disease 2B (OMIM:621414, 2/2); brain small vessel disease 2A, autosomal dominant (OMIM:614483, 1/2)
- COPB1: Baralle-Macken syndrome (OMIM:619255, 1/6)
- COX11: mitochondrial complex IV deficiency, nuclear type 23 (OMIM:620275, 1/2)
- CPA6: Genetic epilepsy with febrile seizure plus (ORPHA:36387, very rare)
- CPLX1: Myoclonic epilepsy of infancy (ORPHA:86909, frequent)
- CRELD1: Jeffries-Lakhani neurodevelopmental syndrome (OMIM:620771, 2/2)
- CRNKL1: progressive microcephaly with simplified gyral pattern and cerebellar hypoplasia (OMIM:621436, 1/1)
- CSF1R: brain abnormalities, neurodegeneration, and dysosteosclerosis (OMIM:618476, 2/4)
- CST3: autosomal dominant adult-onset leukodystrophy without amyloid angiopathy (OMIM:621214, 4/5)
- CTNND2: Familial adult myoclonic epilepsy (ORPHA:86814, frequent)
- CTSF: neuronal ceroid lipofuscinosis 13 (OMIM:615362, 1/4)
- CUX2: Lennox-Gastaut syndrome (ORPHA:2382, occasional)
- CYP26C1: Focal facial dermal dysplasia type IV (ORPHA:398189, frequent)
- DCX: Lissencephaly type 1 due to doublecortin gene mutation (ORPHA:2148, frequent)
- DEPDC5: Familial focal epilepsy with variable foci (ORPHA:98820, very frequent); developmental and epileptic encephalopathy 111 (OMIM:620504, 1/1)
- DMXL2: Early infantile developmental and epileptic encephalopathy (ORPHA:1934, occasional)
- DNM1: Lennox-Gastaut syndrome (ORPHA:2382, occasional)
- DNM1L: encephalopathy, lethal, due to defective mitochondrial peroxisomal fission 1 (OMIM:614388, 2/2); DNM1L-related encephalopathy due to mitochondrial and peroxisomal fission defect (ORPHA:330050, occasional)
- DOLK: DK1-CDG (ORPHA:91131, occasional)
- DPYSL5: Ritscher-Schinzel syndrome 4 (OMIM:619435, 1/8)
- DYNC1H1 (dynein cytoplasmic 1 heavy chain 1): cortical dysplasia, complex, with other brain malformations 13 (OMIM:614563, 5/11)
- EHMT1 (euchromatic histone lysine methyltransferase 1): Kleefstra syndrome 1 (OMIM:610253, 3/3)
- EIF4A2: neurodevelopmental disorder with hypotonia and speech delay, with or without seizures (OMIM:620455, 1/1)
- EPG5: neurodevelopmental disorder with parkinsonism or other movement abnormalities (OMIM:621506, 2/2)
- EPM2A: Lafora disease (ORPHA:501, occasional)
- ERMARD: Periventricular nodular heterotopia (ORPHA:98892, frequent)
- ESAM: neurodevelopmental disorder with intracranial hemorrhage, seizures, and spasticity (OMIM:620371, 4/4)
- EXOC7: neurodevelopmental disorder with seizures and brain atrophy (OMIM:619072)
- FA2H: Fatty acid hydroxylase-associated neurodegeneration (ORPHA:329308, occasional)
- FBP2: leukodystrophy, childhood-onset, remitting (OMIM:619864, 1/3)
- FBXO22: Tayoun-Maawali syndrome (OMIM:621184, 1/8)
- FBXO28: developmental and epileptic encephalopathy 100 (OMIM:619777, 1/9)
- FGF12: developmental and epileptic encephalopathy, 47 (OMIM:617166, 1/2)
- FGF13: Genetic epilepsy with febrile seizure plus (ORPHA:36387, very rare); developmental and epileptic encephalopathy, 90 (OMIM:301058, 6/7)
- FLNA: Periventricular nodular heterotopia (ORPHA:98892, frequent)
- FOXG1: FOXG1 disorder (OMIM:613454, 4/4)
- FRYL (FRY like transcription coactivator): Pan-Chung-Bellen syndrome (OMIM:621049, 1/2)
- GABRA1: Dravet syndrome (ORPHA:33069, very frequent)
- GABRB3: Lennox-Gastaut syndrome (ORPHA:2382, occasional)
- GABRD: epilepsy, idiopathic generalized, susceptibility to, 10 (OMIM:613060); Genetic epilepsy with febrile seizure plus (ORPHA:36387, very rare)
- GABRG2: Genetic epilepsy with febrile seizure plus (ORPHA:36387, very rare); Self-limited epilepsy with centrotemporal spikes (ORPHA:1945, frequent); Dravet syndrome (ORPHA:33069, very frequent)
- GCSH (glycine cleavage system protein H): multiple mitochondrial dysfunctions syndrome 7 (OMIM:620423, 1/1)
- GLUL: developmental and epileptic encephalopathy 116 (OMIM:620806, 1/1)
- GNAO1: Early infantile developmental and epileptic encephalopathy (ORPHA:1934, occasional)
- GNB1: intellectual developmental disorder, autosomal dominant 42 (OMIM:616973, 1/13)
- GOLGA2: developmental delay with hypotonia, myopathy, and brain abnormalities (OMIM:620240, 1/1)
- GOSR2 (golgi SNAP receptor complex member 2): muscular dystrophy, congenital, with or without seizures (OMIM:620166, 1/2)
- GRIA2: neurodevelopmental disorder with language impairment and behavioral abnormalities (OMIM:618917, 8/28)
- GRIN1: Early infantile developmental and epileptic encephalopathy (ORPHA:1934, occasional); Bilateral generalized polymicrogyria (ORPHA:208447, occasional)
- GRIN2A: Developmental and epileptic encephalopathy with spike-wave activation in sleep (ORPHA:725, frequent); Early-onset epileptic encephalopathy and intellectual disability due to GRIN2A mutation (ORPHA:289266, occasional); epilepsy, focal, with speech disorder and with or without impaired intellectual development (OMIM:245570, 4/33); 2 more
- GRM7: Early infantile developmental and epileptic encephalopathy (ORPHA:1934, occasional)
- H4C5: Tessadori-Van Haaften neurodevelopmental syndrome 3 (OMIM:619950, 1/17)
- HCN1: Genetic epilepsy with febrile seizure plus (ORPHA:36387, very rare); developmental and epileptic encephalopathy, 24 (OMIM:615871, 4/6)
- HHAT (hedgehog acyltransferase): chondrodysplasia-pseudohermaphroditism syndrome (OMIM:600092, 1/2)
- IFNG (interferon gamma): Tuberous sclerosis complex (ORPHA:805, frequent)
- KCNA1: Early infantile developmental and epileptic encephalopathy (ORPHA:1934, occasional)
- KCNH5 (potassium voltage-gated channel subfamily H member 5): developmental and epileptic encephalopathy 112 (OMIM:620537, 2/2)
- KCNQ2: Self-limited neonatal epilepsy (ORPHA:1949, very frequent); Self-limited infantile epilepsy (ORPHA:306, frequent)
- KCNQ3 (potassium voltage-gated channel subfamily Q member 3): Self-limited neonatal epilepsy (ORPHA:1949, very frequent); Self-limited infantile epilepsy (ORPHA:306, frequent)
- KCNT1 (potassium sodium-activated channel subfamily T member 1): autosomal dominant nocturnal frontal lobe epilepsy 5 (OMIM:615005)
- KDM6B: neurodevelopmental disorder with coarse facies and mild distal skeletal abnormalities (OMIM:618505, 1/9)
- LAMA2: Laminin subunit alpha 2-related congenital muscular dystrophy (ORPHA:258, occasional)
- LGI1: developmental and epileptic encephalopathy 121 (OMIM:621475, 1/6); Epilepsy with auditory features (ORPHA:101046, very frequent); Early infantile developmental and epileptic encephalopathy (ORPHA:1934, occasional)
- MAP1B: Periventricular nodular heterotopia (ORPHA:98892, frequent); periventricular nodular heterotopia 9 (OMIM:618918, 2/5)
- MAPK10: Lennox-Gastaut syndrome (ORPHA:2382, occasional)
- MARCHF6: Familial adult myoclonic epilepsy (ORPHA:86814, frequent); familial adult myoclonic epilepsy 3 (OMIM:613608)
- MBOAT7: intellectual developmental disorder, autosomal recessive 57 (OMIM:617188, 1/16)
- MDGA2: developmental and epileptic encephalopathy 122 (OMIM:621608, 1/3)
- MDH2: developmental and epileptic encephalopathy, 51 (OMIM:617339, 1/3)
- MED16: Guillouet-Gordon syndrome (OMIM:621220, 2/2)
- METTL23: intellectual developmental disorder, autosomal recessive 44 (OMIM:615942, 1/3)
- MICAL1: Epilepsy with auditory features (ORPHA:101046, very frequent)
- MT-CO1: MELAS (ORPHA:550, frequent)
- MT-CO2: MELAS (ORPHA:550, frequent)
- MT-CO3: MELAS (ORPHA:550, frequent)
- MT-ND1 (mitochondrially encoded NADH dehydrogenase 1): MELAS (ORPHA:550, frequent)
- MT-ND4: MELAS (ORPHA:550, frequent)
- MT-ND5: MELAS (ORPHA:550, frequent)
- MT-ND6: MELAS (ORPHA:550, frequent)
- MT-TF (mitochondrially encoded tRNA phenylalanine): MELAS (ORPHA:550, frequent)
- MT-TH: MELAS (ORPHA:550, frequent)
- MT-TL1: MELAS (ORPHA:550, frequent)
- MT-TQ: MELAS (ORPHA:550, frequent)
- MT-TS1: MELAS (ORPHA:550, frequent)
- MT-TS2: MELAS (ORPHA:550, frequent)
- MT-TW: MELAS (ORPHA:550, frequent)
- MTHFR: Homocystinuria due to methylene tetrahydrofolate reductase deficiency (ORPHA:395, occasional)
- MTOR: Macrocephaly-intellectual disability-neurodevelopmental disorder-small thorax syndrome (ORPHA:457485, frequent)
- NACC1: neurodevelopmental disorder with epilepsy, cataracts, feeding difficulties, and delayed brain myelination (OMIM:617393, 1/7)
- NARS1: neurodevelopmental disorder with microcephaly, impaired language, and gait abnormalities (OMIM:619091, 2/24); neurodevelopmental disorder with microcephaly, impaired language, epilepsy, and gait abnormalities (OMIM:619092, 3/8)
- NBEA: neurodevelopmental disorder with or without early-onset generalized epilepsy (OMIM:619157, 5/24)
- NCDN: neurodevelopmental disorder with infantile epileptic spasms (OMIM:619373, 1/2)
- NDC1: neurodevelopmental disorder with achalasia, polyneuropathy, and alacrima (OMIM:621328, 1/1)
- NEDD4L: Periventricular nodular heterotopia (ORPHA:98892, frequent)
- NEUROD2: Early infantile developmental and epileptic encephalopathy (ORPHA:1934, occasional)
- NEXMIF: Epilepsy with myoclonic-atonic seizures (ORPHA:1942, very rare)
- NF1: 17q11 microdeletion syndrome (ORPHA:97685, occasional)
- NF2: Meningioma (ORPHA:2495, frequent)
- NFU1: multiple mitochondrial dysfunctions syndrome 1 (OMIM:605711, 1/1)
- NHLRC1 (NHL repeat containing E3 ubiquitin protein ligase 1): Lafora disease (ORPHA:501, occasional)
- NPRL2: Familial focal epilepsy with variable foci (ORPHA:98820, very frequent)
- NPRL3: Familial focal epilepsy with variable foci (ORPHA:98820, very frequent)
- PACS2: developmental and epileptic encephalopathy, 66 (OMIM:618067, 4/13)
- PCDH19: PCDH19 clustering epilepsy (ORPHA:714652, occasional); developmental and epileptic encephalopathy, 9 (OMIM:300088); Dravet syndrome (ORPHA:33069, very frequent)
- PCYT2: spastic paraplegia 82, autosomal recessive (OMIM:618770, 2/5)
- PDE2A: intellectual developmental disorder with paroxysmal dyskinesia or seizures (OMIM:619150, 1/1)
- PDGFB: Meningioma (ORPHA:2495, frequent)
- PGBD5: neurodevelopmental disorder with seizures, hypotonia, and variable spasticity (OMIM:621482, 1/1)
- PI4KA: Bilateral perisylvian polymicrogyria (ORPHA:98889, frequent)
- PIGP: Early infantile developmental and epileptic encephalopathy (ORPHA:1934, occasional)
- PIGQ: Early infantile developmental and epileptic encephalopathy (ORPHA:1934, occasional)
- PIGS: glycosylphosphatidylinositol biosynthesis defect 18 (OMIM:618143, 3/6)
- PIGW: hyperphosphatasia with intellectual disability syndrome 5 (OMIM:616025, 1/1)
- PIK3CA (phosphatidylinositol-4,5-bisphosphate 3-kinase catalytic subunit alpha): Meningioma (ORPHA:2495, frequent)
- PLCB1: developmental and epileptic encephalopathy, 12 (OMIM:613722, 1/1)
- PLPBP (pyridoxal phosphate binding protein): Pyridoxine-dependent-developmental and epileptic encephalopathy (ORPHA:3006, frequent)
- PNKP: Early infantile developmental and epileptic encephalopathy (ORPHA:1934, occasional)
- POLG: Alpers-Huttenlocher syndrome (ORPHA:726, frequent)
- POLR3A: Tremor-ataxia-central hypomyelination syndrome (ORPHA:447896, very rare)
- POLRMT: combined oxidative phosphorylation deficiency 55 (OMIM:619743, 1/8)
- PPFIBP1: neurodevelopmental disorder with seizures, microcephaly, and brain abnormalities (OMIM:620024, 11/16)
- PPIL1: pontocerebellar hypoplasia, type 14 (OMIM:619301, 2/9)
- PPP2CA: Houge-Janssens syndrome 3 (OMIM:618354, 1/16)
- PPP2R5C: Houge-Janssens syndrome 4 (OMIM:621185, 3/11)
- PRMT7: short stature-brachydactyly-obesity-global developmental delay syndrome (OMIM:617157, 1/6)
- PRRT2 (proline rich transmembrane protein 2): Genetic epilepsy with febrile seizure plus (ORPHA:36387, very rare); Self-limited infantile epilepsy (ORPHA:306, frequent); infantile convulsions and choreoathetosis (OMIM:602066)
- RAPGEF2: Familial adult myoclonic epilepsy (ORPHA:86814, frequent)
- RARS1: RARS-related autosomal recessive hypomyelinating leukodystrophy (ORPHA:438114, occasional)
- RELN: Epilepsy with auditory features (ORPHA:101046, very frequent)
- RFC4: Morimoto-Ryu-Malicdan neuromuscular syndrome (OMIM:621010, 1/1)
- RHOBTB2: Early infantile developmental and epileptic encephalopathy (ORPHA:1934, occasional)
- RNH1: encephalitis, acute, infection-induced, susceptibility to, 12 (OMIM:620461, 2/2)
- RNU2-2: developmental and epileptic encephalopathy 119 (OMIM:621304, 7/14)
- ROGDI: amelocerebrohypohidrotic syndrome (OMIM:226750, 1/4)
- RPL10 (ribosomal protein L10): X-linked intellectual disability-cerebellar hypoplasia-spondylo-epiphyseal dysplasia syndrome (ORPHA:459070, occasional)
- RRP12: Idiopathic Basal Ganglia Calcification 11 (OMIM:621452, 1/1)
- SAMD12: Familial adult myoclonic epilepsy (ORPHA:86814, frequent)
- SATB1: KOHLSCHUTTER-TONZ SYNDROME-LIKE (OMIM:619229, 2/25)
- SCN1A: Lennox-Gastaut syndrome (ORPHA:2382, occasional); Genetic epilepsy with febrile seizure plus (ORPHA:36387, very rare); generalized epilepsy with febrile seizures plus, type 2 (OMIM:604403); 3 more
- SCN1B: Genetic epilepsy with febrile seizure plus (ORPHA:36387, very rare); Early infantile developmental and epileptic encephalopathy (ORPHA:1934, occasional); Dravet syndrome (ORPHA:33069, very frequent)
- SCN2A (sodium voltage-gated channel alpha subunit 2): Genetic epilepsy with febrile seizure plus (ORPHA:36387, very rare); Early infantile developmental and epileptic encephalopathy (ORPHA:1934, occasional); Self-limited infantile epilepsy (ORPHA:306, frequent); 1 more
- SCN3A: Familial focal epilepsy with variable foci (ORPHA:98820, very frequent); epilepsy, familial focal, with variable foci 4 (OMIM:617935, 1/1)
- SCN8A: Myoclonic epilepsy of infancy (ORPHA:86909, frequent); Self-limited infantile epilepsy (ORPHA:306, frequent)
- SCN9A (sodium voltage-gated channel alpha subunit 9): Genetic epilepsy with febrile seizure plus (ORPHA:36387, very rare); Dravet syndrome (ORPHA:33069, very frequent)
- SEC31A: neurodevelopmental disorder with spastic quadriplegia, optic atrophy, seizures, and structural brain anomalies (OMIM:618651, 2/2)
- SIK1: Early infantile developmental and epileptic encephalopathy (ORPHA:1934, occasional)
- SLC12A3: Gitelman syndrome (ORPHA:358, very rare)
- SLC12A5 (solute carrier family 12 member 5): developmental and epileptic encephalopathy, 34 (OMIM:616645)
- SLC25A10: mitochondrial DNA depletion syndrome 19 (OMIM:618972, 1/1)
- SLC25A22: Early infantile developmental and epileptic encephalopathy (ORPHA:1934, occasional)
- SLC2A1: Epilepsy with myoclonic-atonic seizures (ORPHA:1942, very rare)
- SLC32A1: Genetic epilepsy with febrile seizure plus (ORPHA:36387, very rare); generalized epilepsy with febrile seizures plus, type 12 (OMIM:620755, 7/34); Early infantile developmental and epileptic encephalopathy (ORPHA:1934, occasional)
- SLC6A1: Epilepsy with myoclonic-atonic seizures (ORPHA:1942, very rare)
- SMARCB1: Meningioma (ORPHA:2495, frequent)
- SMARCE1: Meningioma (ORPHA:2495, frequent)
- SMC1A (structural maintenance of chromosomes 1A): developmental and epileptic encephalopathy, 85, with or without midline brain defects (OMIM:301044, 1/1)
- SMO: Meningioma (ORPHA:2495, frequent)
- SPOUT1: neurodevelopmental disorder with poor growth, seizures, and brain abnormalities (OMIM:621154, 1/5)
- SPTAN1: DEVELOPMENTAL DELAY WITH OR WITHOUT EPILEPSY (OMIM:620540, 1/1)
- SPTBN1: developmental delay, impaired speech, and behavioral abnormalities (OMIM:619475, 1/29)
- SRPX2 (sushi repeat containing protein X-linked 2): Rolandic epilepsy-speech dyspraxia syndrome (ORPHA:163721, frequent); Bilateral perisylvian polymicrogyria (ORPHA:98889, frequent); Self-limited epilepsy with centrotemporal spikes (ORPHA:1945, frequent); 1 more
- STX1B: Genetic epilepsy with febrile seizure plus (ORPHA:36387, very rare)
- SUFU: Meningioma (ORPHA:2495, frequent)
- SYN1: epilepsy, X-linked 1, with variable learning disabilities and behavior disorders (OMIM:300491)
- SYNGAP1: Epilepsy with myoclonic-atonic seizures (ORPHA:1942, very rare)
- SZT2: developmental and epileptic encephalopathy, 18 (OMIM:615476)
- TBC1D24: Myoclonic epilepsy of infancy (ORPHA:86909, frequent); familial infantile myoclonic epilepsy (OMIM:605021)
- TCP1: intellectual developmental disorder with polymicrogyria and seizures (OMIM:621021, 1/1)
- TERT: Meningioma (ORPHA:2495, frequent)
- TM2D3: neurocardiorenal malformation syndrome (OMIM:621379, 2/2)
- TMEM63B: developmental and epileptic encephalopathy 118 (OMIM:621250, 1/1)
- TMEM94: intellectual developmental disorder with cardiac defects and dysmorphic facies (OMIM:618316, 1/10)
- TMTC3: Periventricular nodular heterotopia (ORPHA:98892, frequent)
- TNRC6A: Familial adult myoclonic epilepsy (ORPHA:86814, frequent)
- TOP2B (DNA topoisomerase II beta): B-cell immunodeficiency, distal limb anomalies, and urogenital malformations (OMIM:609296, 1/1)
- TRAF7: Meningioma (ORPHA:2495, frequent)
- TRIM8: Early infantile developmental and epileptic encephalopathy (ORPHA:1934, occasional)
- TSC1: Tuberous sclerosis complex (ORPHA:805, frequent)
- TSC2: Tuberous sclerosis complex (ORPHA:805, frequent)
- TUBA1A: Lissencephaly due to TUBA1A mutation (ORPHA:171680, occasional)
- TUBB2B: Polymicrogyria due to TUBB2B mutation (ORPHA:300573, occasional)
- TUBB3: Cortical dysgenesis with pontocerebellar hypoplasia due to TUBB3 mutation (ORPHA:300570, occasional)
- UGGT1 (UDP-glucose glycoprotein glucosyltransferase 1): Congenital disorder of glycosylation, type IICC (OMIM:621381, 1/1)
- UNC13A: neurodevelopmental disorder with speech delay, movement abnormalities, and seizures (OMIM:621456, 4/6)
- VAMP2: neurodevelopmental disorder with hypotonia and autistic features with or without hyperkinetic movements (OMIM:618760, 2/5)
- VARS1: neurodevelopmental disorder with microcephaly, seizures, and cortical atrophy (OMIM:617802, 1/2)
- VARS2: combined oxidative phosphorylation defect type 20 (OMIM:615917, 1/1)
- YEATS2: Familial adult myoclonic epilepsy (ORPHA:86814, frequent)
- ZEB2: Mowat-Wilson syndrome due to a ZEB2 point mutation (ORPHA:261552, frequent); Mowat-Wilson syndrome due to monosomy 2q22 (ORPHA:261537, frequent)

Genes in whose patients this phenotype was looked for and not seen (2):
- HIVEP2 : intellectual developmental disorder, autosomal dominant 43 (OMIM:616977, 0/2)
- RNU5B-1 : neurodevelopmental disorder with seizures and joint laxity (OMIM:621302, 0/3)

Further genes annotated to more specific terms (157):
ACSF3, ADAM22, ADPRS, AGO1, AKT3, AP3D1, APC2, ARHGEF9, ARV1, ATP6V0A1, ATP6V1B2, ATXN10, BTD, CABP4, CACNA1D, CACNA2D1, CAMK2B, CAMTA1, CARS2, CASR, CDH2, CEP85L, CHRNA2, CHRNB2, CIC,
CLCN4, CLN8, COQ4, CRH, CRIPT, DOCK7, DPAGT1, DPYD, EEFSEC, EN1, EXTL3, FAR1, FBXL4, FGFR3, FIG4, FMN2, FRRS1L, FZR1, GABBR2, GABRA3, GABRA5, GAL, GALNT2, GAMT, GJC2,
GLI3, GLYCTK, GNAI1, GNB2, GRIA3, GRIK2, GRIN2B, GTF3C3, HACE1, HID1, HIVEP2, HTT, IER3IP1, INPP4A, ITPR1, KCNB1, KCNC2, KCNJ10, KCNJ11, KCNK4, KCNMA1, KCNQ5, KCTD7, KDM6A, KICS2,
KLHL20, KMT2D, LAMC3, LGI4, LRP5, MACF1, MAST3, MRAP, MSL2, MT-TL2, MTFMT, MTHFS, MYT1L, NDUFA2, NDUFAF6, NECAP1, NGLY1, NR4A2, NSD1, NUS1, OPHN1, OTUD7A, PACS1, PAFAH1B1, PCDH12,
PDSS2, PEX1, PEX3, PHGDH, PIGA, PNPLA8, POGZ, POU4F1, PPOX, PPP2R5D, PPP3CA, PSAP, PTPN23, PURA, PUS3, PYCR2, RERE, RNU12, RNU5B-1, SDHA, SDHAF1, SDHB, SDHD, SLC13A5, SLC1A2,
SLC1A3, SLC22A5, SLC31A1, SLC35A3, SLC38A3, SMARCAL1, SMS, SNORD118, ST3GAL3, STRADA, STXBP1, SUPT16H, TANGO2, TBCK, TBK1, TFE3, TGFB1, TICAM1, TLR3, TRAF3, TREX1, UBR5, UFSP2, UNC93B1, VPS11,
VPS35L, WARS2, WDR45B, WWOX, YWHAG, ZFHX3, ZNFX1

Identifier: HP:0007359
Synonyms: Focal onset seizure; Focal seizure; Focal seizures; Focal-onset seizures; Partial seizure; Partial seizures
Parent terms: is a Seizure
Child terms with annotated genes: Focal aware seizure (28); Focal impaired awareness seizure (142); Bilateral tonic-clonic seizure with focal onset (59); Focal motor seizure (120); Multifocal seizures (24); Focal non-motor seizure (44); Migrating focal seizure (1)
